Organism: Homo sapiens
Source: Harmonizome dataset GAD Gene-Disease Associations
Set type: disease
Association: gene-disease associations curated from genetic association studies
Measurement: genetic association by data aggregation from genome-wide association and other genetic association studies

Genes (13):
RBBP6 SHB WFDC2 THAP4 CADPS2 EMC1 AKR7L FRMD6 BOK CSMD2 FARP1 GLYATL3 SPINT3

Gene set: brain structure
disease cluster belonging to disease group neurological (Genetic Association Database)
